mitochondrial DNA depletion syndrome 2
Homo sapiens, Alliance of Genome Resources disease annotations

A mitochondrial DNA depletion syndrome that is characterized by childhood onset of muscle weakness associated with depletion of mtDNA in skeletal muscle, and has material basis in autosomal recessive inheritance of homozygous or compound heterozygous mutation in the mitochondrial thymidine kinase gene on chromosome 16q21.

Identifier: DOID:0080120
Synonyms: mitochondrial DNA depletion myopathy, TK2-related; mitochondrial DNA depletion syndrome 2 (myopathic type); MTDPS2; TK2-related mitochondrial DNA depletion syndrome, myopathic form
Parent terms: is a autosomal recessive disease; is a Mitochondrial DNA Depletion Syndrome, Myopathic Form
Evidence codes: IAGP association of genotype and phenotype; IEA electronic annotation

Associated genes (1):
- TK2 (thymidine kinase 2): implicated, IAGP | implicated via orthology, IEA based on Tk2 (Mmu)
